Organism: Homo sapiens
Source: miEAA, HMDD precursor

microRNAs (55):
hsa-mir-200a, hsa-mir-200c, hsa-mir-4319, hsa-mir-34c, hsa-mir-429, hsa-mir-27a, hsa-mir-223, hsa-mir-15b, hsa-mir-544a, hsa-mir-145, hsa-let-7a-5p, hsa-mir-603, hsa-mir-770, hsa-mir-10b, hsa-mir-200b, hsa-mir-30e, hsa-mir-27b, hsa-mir-222, hsa-mir-940, hsa-mir-31, hsa-mir-373, hsa-mir-210, hsa-mir-761, hsa-mir-15a, hsa-mir-204,
hsa-mir-211, hsa-mir-613, hsa-mir-374b, hsa-mir-205, hsa-mir-17, hsa-mir-328, hsa-mir-152, hsa-mir-206, hsa-mir-30a, hsa-mir-96, hsa-mir-93, hsa-mir-21, hsa-mir-137, hsa-mir-126, hsa-mir-18a, hsa-mir-143, hsa-mir-493, hsa-mir-217, hsa-mir-155, hsa-mir-136, hsa-mir-190a, hsa-mir-141, hsa-mir-107, hsa-mir-182, hsa-mir-34a,
hsa-mir-195, hsa-mir-490, hsa-mir-135b, hsa-mir-20a, hsa-mir-221

microRNA set: Carcinoma, Breast, Triple Negative
